# response to dsRNA

Organism: Xenopus tropicalis
Source: Gene Ontology annotations
Aspect: biological process
Evidence codes: IBA biological aspect of ancestor

Any process that results in a change in state or activity of a cell or an organism (in terms of movement, secretion, enzyme production, gene expression, etc.) as a result of a double-stranded RNA stimulus.

Genes annotated directly (1):
- tlr3 (toll like receptor 3): involved in, IBA

Further genes annotated to more specific terms (1):
cgas

Identifier: GO:0043331
Synonyms: response to double-stranded RNA
Parent terms: is a response to nitrogen compound
Child terms with annotated genes: response to exogenous dsRNA (2); cellular response to dsRNA (1)
